mmu-miR-6989-3p
Mus musculus, DIANA-TarBase v9

Targets supported by HITS-CLIP (4):
- Anapc10 (anaphase promoting complex subunit 10)
- Bach2 (BTB and CNC homology, basic leucine zipper transcription factor 2)
- Plec (plectin)
- Tnpo3 (transportin 3)
